GO term: ERBB signaling pathway
Species: Bos taurus
Database: Gene Ontology annotations
Description: The series of molecular signals initiated by binding of a ligand to a member of the ERBB family of receptor tyrosine kinases on the surface of a cell, and ending with the regulation of a downstream cellular process, e.g. transcription.
Identifier: GO:0038127
Synonyms: EGF receptor family signaling pathway; ErbB signaling; ERBB signalling pathway
Parent terms: is a cell surface receptor protein tyrosine kinase signaling pathway
Child terms with annotated genes: epidermal growth factor receptor signaling pathway (31); ERBB2 signaling pathway (9); ERBB3 signaling pathway (4); ERBB4 signaling pathway (7)
Aspect: biological process
Evidence codes: IBA biological aspect of ancestor; IEA electronic annotation

Genes annotated directly (4):
- RAF1 (Raf-1 proto-oncogene, serine/threonine kinase): involved in, IEA
- ERBB2 (erb-b2 receptor tyrosine kinase 2): involved in, IEA
- PTPN11 (protein tyrosine phosphatase non-receptor type 11): involved in, IBA
- MVP (major vault protein): involved in, IEA

Further genes annotated to more specific terms (34):
- ABL1 (ABL proto-oncogene 1, non-receptor tyrosine kinase)
- ADAM17 (ADAM metallopeptidase domain 17)
- ADRA2A (adrenoceptor alpha 2A)
- ADRA2B (adrenoceptor alpha 2B)
- AKT1 (AKT serine/threonine kinase 1)
- AREG (amphiregulin)
- BCAR3 (BCAR3 adaptor protein, NSP family member)
- BTC (betacellulin)
- DGKQ (diacylglycerol kinase theta)
- EFEMP1 (EGF containing fibulin extracellular matrix protein 1)
- EGFR (epidermal growth factor receptor)
- EPGN (epithelial mitogen)
- ERBB4 (erb-b2 receptor tyrosine kinase 4)
- EREG (epiregulin)
- GAREM1 (GRB2 associated regulator of MAPK1 subtype 1)
- GRB2 (growth factor receptor bound protein 2)
- HBEGF (heparin binding EGF like growth factor)
- HDAC6 (histone deacetylase 6)
- IQGAP1 (IQ motif containing GTPase activating protein 1)
- MAPK3 (mitogen-activated protein kinase 3)
- MYOC (myocilin)
- NRG3 (neuregulin 3)
- NRG4 (neuregulin 4)
- PDPK1 (3-phosphoinositide dependent protein kinase 1)
- PIGR (polymeric immunoglobulin receptor)
- PLCE1 (phospholipase C epsilon 1)
- PLCG1 (phospholipase C gamma 1)
- PRICKLE1 (prickle planar cell polarity protein 1)
- PTK2B (protein tyrosine kinase 2 beta)
- SACK1A (scaffolding CK1 anchoring protein A)
- SHC1 (SHC adaptor protein 1)
- SOCS5 (suppressor of cytokine signaling 5)
- SRC (SRC proto-oncogene, non-receptor tyrosine kinase)
- VIL1 (villin 1)
